Organism: Homo sapiens
Source: ChEA3 tissue library, cervix
Content: genes co-expressed with the factor in samples of this tissue

Co-expressed genes (300):
FAM221A, USHBP1, ZNF793, SPN, ZNF554, LRRC57, REXO1L1P, C2orf81, GTF2IRD2, ZNF713, SENP7, SLC7A7, SLC24A4, HAMP, CATSPERG, TMEM130, RAB21, PABIR3, ZC3H12D, ZNF490, C9orf85, ZNF843, TSLIG3C, CDKAL1, CRYZL1,
USP8, RP11-586D19.1, GLB1L3, TRIM13, CCDC30, SLC11A1, ABHD1, NPFFR1, ZNF382, AP4S1, CYP1A2, ZNF674, MITD1, SPIB, CCL5, SAG, ANKRD44, RPS6P20, ZNF556, WDR17, SLC4A8, CCDC90B, ZNF788P, SVOP, TBC1D27P,
TNFRSF9, AMD1P4, CCDC150, USP15, ZNF567, RCSD1, SNX22, TCF23, ZNF665, RPLP0P2, BCL2L14, TSLIG1, ATP6V0D2, IGHVII-30-43, HINFP, TMEM106A, PTPN2, ITIH5, PPM1K, ZNF20, LAIR1, TLR10, KCNJ6, TRAPPC2, STOML1,
INIP, HLA-DQA1, NSRP1, TTC7B, CARD8, MRPL57, SLC60A1, ZNF253, DAND5, SCLT1, PRSS27, LIPT1, DOCK8-AS1, XPNPEP3, AC016712.1, ZNG1E, TMEM266, GEMIN6, BTBD19, MCF2L2, FGD4, ASPA, NMNAT1, RSPH3, CFAP97D1,
DDX25, RSBN1L, ZC3H8, ZBTB8B, CGAS, RUBCN, RPS6KA5, DZANK1, TRAPPC4, UBXN2A, RP11-113I24.1, PCDHA9, C9orf72, PDE4C, ELOC, CFAP107, KLF8, ZNF716, MYO9A, FCN1, ZNF506, LYPD5, ATAD3C, RASGRP3, JMJD1C,
FBXO27, ZNF724, ZNG1A, ZNF273, LIMS1, RIT1, RP11-691N7.6, SIGLEC10, IPO5P1, RPP14, SPINK9, DDX50P1, RPL3P4, ZNF677, PLA2G4C, IKZF3, CREBRF, XKR9, KCNG4, PCBD2, PDCD6IPP2, FCAR, CHST5, ZNF264, FCRL2,
DISP2, GABPB2, CA5A, ZNF429, MTFMT, SLC9A4, TMEM170A, CMB9-22P13.1, ZNF90, RSRC2, DOCK8, RP5-1000K24.2, ZNF487, REL, SLC15A2, AC111200.2, PPP5D1P, GTF2H2, TMEM213, MR1, ITK, LINS1, WDR31, RP13-198D9.4, FAM177A1,
TET2, CTSS, GTPBP10, PDGFA, TSSC2, DNTTIP2, ZNF835, EVI2A, USP4, ST8SIA4, GPR85, C8orf34, PIGP, CYP20A1, ANKRD12, SP140L, IGSF6, FAM151B, ZMYM6, CNOT4, CABP4, LSM8, TBCCD1, TRIM73, UBE2W,
CALCRL, KCNJ2, IL7R, ITGAX, PRND, NWD1, PCDHA5, ORAI2, CENPC, C3orf62, LILRA6, SAR1B, ZPR1, ATP1A4, ZNF527, SLC16A10, TMEM116, RASGEF1B, ZNF26, AIF1, LCMT2, SCAPER, RASGRP4, FAM204A, AP006285.1,
AP006285.2, RP11-1348G14.1, ZNF708, ST18, MED28, CNOT2, MYO1F, UTP11, TNFSF14, FCER1G, NEUROD2, ENPP6, SLC52A1, LAMTOR3, NAPG, VAV1, SCARF1, ZNF829, RP11-139K1.2, ALG11, FERMT3, CCDC141, SDCCAG8, NIBAN3, RP11-730A19.5,
ZNHIT1, PLEKHA3, RP11-382D8.5, PTPRE, MAP3K13, CCNH, RNF157, MTRNR2L3, EVI2B, CCNB3P1, PSTPIP1, BMPR1B, AC090498.1, CYTIP, PIK3C3, CTD-2521M24.4, KCNA7, ARHGDIB, MAFF, ZNF431, EFCAB12, EYA3, PAK3, CD53, DHODH,
LRRC69, TYROBP, IAH1, SLC51A, GPR34, SPATA21, CPPED1, SENP2, COMMD6, E2F3P2, FTLP10, CCL22, ADAMTSL3, AC073055.2, DRAXIN, TRA2A, PKD1L2, SEC22A, BAZ2B, OFD1, ZDHHC24, ACBD7, RPL36A-HNRNPH2, HELB, TMBIM4

Transcription factor: ZNF430 (zinc finger protein 430)
